bone morphogenesis (GO:0060349)
Danio rerio, FishEnrichr library GO Biological Process 2018

Set type: genes annotated to a Gene Ontology biological process

Genes (11):
- mef2ca (myocyte enhancer factor 2ca)
- kif5bb (kinesin family member 5B, b)
- raraa (retinoic acid receptor, alpha a)
- atp2b1a (ATPase plasma membrane Ca2+ transporting 1a)
- rarga (retinoic acid receptor gamma a)
- rargb (retinoic acid receptor, gamma b)
- cyp26b1 (cytochrome P450 family 26 subfamily B member 1)
- edn1 (endothelin 1)
- gja1b (gap junction protein alpha 1b)
- rarab (retinoic acid receptor, alpha b)
- kif5ba (kinesin family member 5B, a)
